negative cofactor 2 complex
Canis lupus familiaris, Gene Ontology annotations

A heterodimeric protein complex that can stably associate with TATA-binding protein on promoters, thereby preventing the assembly of transcription factors TFIIA and TFIIB and leading to repression of RNA polymerase II transcription. The two subunits, NC2alpha (Drap1) and NC2beta (Dr1), dimerize through histone fold domains of the H2A/H2B type present in the amino termini.

Identifier: GO:0017054
Parent terms: is a RNA polymerase II transcription repressor complex
Aspect: cellular component
Evidence codes: IBA biological aspect of ancestor; IEA electronic annotation

Genes annotated directly (2):
- DR1 (down-regulator of transcription 1): part of, IEA; IBA
- DRAP1 (DR1 associated protein 1): part of, IBA; IEA
